Phenotype: axonemal dynein complex
Species: Drosophila melanogaster
Database: FlyBase phenotype annotations (phenotypic class, or the anatomical structure affected)

Genes whose perturbation gives this phenotype (3):
- dila (dilatory): dila<81> PMID:21750193
- lup-1 (loop unfolding protein-1): lup-1<HB223> PMID:15338233
- lup-2 (loop unfolding protein-2): lup-2<HB267> PMID:15338233
